Temocapril Action Pathway
Rattus norvegicus, PathWhiz, Enrichment Map gene sets

Identifier: PW000710
Note: members projected from human orthologs

Genes (3):
Ace, Agt, Ren
